# efl-1 (E2F/DP family winged-helix DNA-binding domain-containing protein) (part 1 of 3)

Organism: Caenorhabditis elegans
Source: GTRD 18.06
Method: at least one ChIP-seq meta-cluster of the factor in the promoter, -1000 to +100 bp from the transcription start site

Bound genes (6560):
21ur-10014, 21ur-10079, 21ur-10205, 21ur-10208, 21ur-10237, 21ur-10250, 21ur-10279, 21ur-10291, 21ur-1030, 21ur-10332, 21ur-10432, 21ur-10433, 21ur-10467, 21ur-10524, 21ur-10547, 21ur-10560, 21ur-1058, 21ur-10581, 21ur-10649, 21ur-10656, 21ur-10710, 21ur-10803, 21ur-10873, 21ur-10890, 21ur-10922,
21ur-10927, 21ur-10941, 21ur-11063, 21ur-11100, 21ur-11130, 21ur-11138, 21ur-11168, 21ur-11187, 21ur-11261, 21ur-11275, 21ur-11291, 21ur-1133, 21ur-11355, 21ur-11359, 21ur-11384, 21ur-1139, 21ur-11431, 21ur-11462, 21ur-11529, 21ur-11542, 21ur-11565, 21ur-11604, 21ur-11631, 21ur-11634, 21ur-11678,
21ur-11747, 21ur-11780, 21ur-11826, 21ur-11836, 21ur-11966, 21ur-12119, 21ur-12120, 21ur-12155, 21ur-12215, 21ur-12218, 21ur-12279, 21ur-12364, 21ur-12373, 21ur-12378, 21ur-12380, 21ur-12468, 21ur-12485, 21ur-12490, 21ur-12499, 21ur-12530, 21ur-12532, 21ur-12556, 21ur-12557, 21ur-1261, 21ur-12654,
21ur-12705, 21ur-12719, 21ur-12750, 21ur-12753, 21ur-12756, 21ur-12759, 21ur-12794, 21ur-12798, 21ur-12807, 21ur-12859, 21ur-12913, 21ur-12930, 21ur-12945, 21ur-12952, 21ur-12960, 21ur-13014, 21ur-13029, 21ur-13033, 21ur-13046, 21ur-13071, 21ur-13138, 21ur-13177, 21ur-13200, 21ur-13202, 21ur-13226,
21ur-13227, 21ur-13268, 21ur-13274, 21ur-13301, 21ur-13318, 21ur-13391, 21ur-13424, 21ur-13429, 21ur-13444, 21ur-13468, 21ur-13480, 21ur-13511, 21ur-13544, 21ur-13550, 21ur-1357, 21ur-1359, 21ur-13616, 21ur-13639, 21ur-13651, 21ur-13673, 21ur-1368, 21ur-13723, 21ur-13751, 21ur-138, 21ur-13802,
21ur-13808, 21ur-13828, 21ur-13866, 21ur-13946, 21ur-13952, 21ur-13979, 21ur-13981, 21ur-14023, 21ur-14025, 21ur-14027, 21ur-14033, 21ur-14053, 21ur-14129, 21ur-14207, 21ur-14295, 21ur-14312, 21ur-14318, 21ur-14324, 21ur-14492, 21ur-14516, 21ur-14646, 21ur-14662, 21ur-14683, 21ur-14685, 21ur-14704,
21ur-14718, 21ur-14724, 21ur-14788, 21ur-14797, 21ur-14804, 21ur-14806, 21ur-14810, 21ur-14823, 21ur-14891, 21ur-14906, 21ur-14922, 21ur-14944, 21ur-14951, 21ur-14981, 21ur-150, 21ur-15008, 21ur-15024, 21ur-15028, 21ur-15059, 21ur-15064, 21ur-15068, 21ur-15082, 21ur-15099, 21ur-15174, 21ur-15210,
21ur-15257, 21ur-15409, 21ur-15419, 21ur-1545, 21ur-15491, 21ur-15522, 21ur-15547, 21ur-15555, 21ur-15588, 21ur-15640, 21ur-15660, 21ur-15670, 21ur-1572, 21ur-1581, 21ur-1645, 21ur-168, 21ur-1694, 21ur-1746, 21ur-1815, 21ur-1867, 21ur-1872, 21ur-1894, 21ur-1908, 21ur-2072, 21ur-2137,
21ur-2237, 21ur-2239, 21ur-2298, 21ur-2361, 21ur-2376, 21ur-2427, 21ur-2462, 21ur-252, 21ur-2599, 21ur-2674, 21ur-27, 21ur-2714, 21ur-2764, 21ur-2771, 21ur-2871, 21ur-2888, 21ur-3019, 21ur-3044, 21ur-3045, 21ur-3147, 21ur-3255, 21ur-3285, 21ur-3402, 21ur-3500, 21ur-3524,
21ur-356, 21ur-3653, 21ur-3716, 21ur-3718, 21ur-3758, 21ur-379, 21ur-3824, 21ur-3838, 21ur-3962, 21ur-3995, 21ur-4044, 21ur-4078, 21ur-409, 21ur-4109, 21ur-4138, 21ur-4156, 21ur-4225, 21ur-4291, 21ur-434, 21ur-4486, 21ur-4515, 21ur-4553, 21ur-4612, 21ur-4615, 21ur-4616,
21ur-4621, 21ur-4820, 21ur-4847, 21ur-4913, 21ur-4914, 21ur-4977, 21ur-5218, 21ur-5229, 21ur-5279, 21ur-5343, 21ur-5389, 21ur-5470, 21ur-5517, 21ur-5528, 21ur-5535, 21ur-5537, 21ur-5629, 21ur-5640, 21ur-5665, 21ur-5685, 21ur-5743, 21ur-5800, 21ur-5825, 21ur-5867, 21ur-592,
21ur-6019, 21ur-6138, 21ur-6144, 21ur-62, 21ur-6245, 21ur-6270, 21ur-6279, 21ur-6358, 21ur-6372, 21ur-6379, 21ur-6396, 21ur-6465, 21ur-6489, 21ur-6492, 21ur-6496, 21ur-6499, 21ur-6510, 21ur-6576, 21ur-6599, 21ur-6602, 21ur-6651, 21ur-6659, 21ur-6681, 21ur-6692, 21ur-6715,
21ur-6721, 21ur-6736, 21ur-6749, 21ur-6793, 21ur-6845, 21ur-6862, 21ur-6914, 21ur-6967, 21ur-7008, 21ur-7009, 21ur-7173, 21ur-7216, 21ur-7265, 21ur-7304, 21ur-7330, 21ur-7377, 21ur-7402, 21ur-7562, 21ur-7586, 21ur-7600, 21ur-7725, 21ur-773, 21ur-7749, 21ur-7809, 21ur-7825,
21ur-7860, 21ur-789, 21ur-7892, 21ur-7899, 21ur-7936, 21ur-7947, 21ur-7955, 21ur-7991, 21ur-8003, 21ur-8122, 21ur-8158, 21ur-8195, 21ur-8200, 21ur-8297, 21ur-844, 21ur-847, 21ur-8481, 21ur-8573, 21ur-8587, 21ur-8615, 21ur-8627, 21ur-863, 21ur-8641, 21ur-8646, 21ur-8660,
21ur-8662, 21ur-8703, 21ur-8779, 21ur-8796, 21ur-8835, 21ur-8844, 21ur-8870, 21ur-8889, 21ur-8911, 21ur-8961, 21ur-8976, 21ur-9015, 21ur-9016, 21ur-9042, 21ur-9098, 21ur-9309, 21ur-9313, 21ur-9319, 21ur-9380, 21ur-941, 21ur-944, 21ur-9475, 21ur-9498, 21ur-9572, 21ur-9614,
21ur-9639, 21ur-9650, 21ur-97, 21ur-9710, 21ur-9739, 21ur-9750, 21ur-9818, 21ur-982, 21ur-9826, 21ur-9930, 21ur-9975, 21ur-9987, 2L52.2, aagr-3, aak-2, aakb-2, aakg-1, aakg-5, aars-1, aars-2, aat-3, abce-1, abcf-1, abcf-2, abcf-3,
abhd-11.2, abhd-12, abhd-14, abhd-5.2, abi-1, abtm-1, abu-13, acaa-2, acbp-6, acdh-13, acdh-3, acdh-9, acin-1, acl-1, acl-2, acl-6, acl-8, acly-2, aco-1, aco-2, acs-1, acs-12, acs-13, acs-16, acs-19,
acs-2, acs-21, acs-4, act-1, act-2, act-4, acy-1, acy-3, ada-2, adah-1, adal-1, adk-1, adm-4, adpr-1, adr-1, afmd-2, agef-1, agl-1, ags-3, agt-2, AH10.2, AH10.4, AH9.7, aha-1, ahcy-1,
ahsa-1, ain-1, ain-2, aip-1, aipl-1, air-1, air-2, ajm-1, aka-1, akap-17A, akir-1, aldo-2, alfa-1, alg-2, alg-5, algn-10, algn-13, algn-14, algn-5, algn-6, algn-8, alh-1, alh-6, alh-9, allo-1,
aly-2, aly-3, ama-1, aman-2, amph-1, amx-1, amx-3, anat-1, anc-1, angl-1, ani-1, ani-2, ani-3, anmt-1, anmt-2, anoh-2, anr-17, anr-2, anr-20, anr-43, anr-45, anr-58, ant-1.1, apa-2, apb-1,
apc-11, apc-2, apd-3, apg-1, app-1, aps-1, aps-2, aps-3, aptf-2, aqp-10, aqp-11, aqp-12, aqp-9, arf-1, arf-5, arf-6, ari-1.1, ari-1.4, arid-1, arl-8, arle-14, arp-1, arp-11, arrd-18, arrd-19,
arrd-20, arrd-21, arv-1, arx-2, arx-3, arx-5, arx-6, arx-7, asb-1, asb-2, asd-1, asd-2, asfl-1, asg-1, asg-2, ash-2, asna-2, aspm-1, atad-3, atf-4, atf-6, atfs-1, atg-16.1, atg-16.2, atg-18,
atg-3, atg-4.1, atg-9, atgp-1, athp-1, atl-1, atm-1, atp-1, atp-2, atp-3, atp-4, atp-5, attf-2, attf-3, attf-5, attf-6, atx-2, ave-1, azin-1, B0001.11, B0001.7, B0019.2, B0024.11, B0025.7, B0034.8,
B0035.15, B0035.19, B0035.3, B0041.5, B0041.8, B0041.9, B0205.1, B0205.12, B0205.8, B0205.9, B0207.6, B0212.3, B0212.t1, B0228.7, B0228.t1, B0238.15, B0244.14, B0244.t2, B0250.14, B0250.15, B0250.19, B0250.5, B0250.7, B0272.3, B0280.21,
B0280.22, B0280.9, B0281.4, B0284.3, B0285.3, B0286.1, B0303.4, B0303.7, B0334.9, B0336.14, B0336.16, B0336.7, B0350.80, B0350.84, B0350.t1, B0361.11, B0361.13, B0361.3, B0365.10, B0379.1, B0379.7, B0393.10, B0393.12, B0393.8, B0412.6,
B0412.7, B0416.10, B0432.10, B0457.14, B0457.17, B0457.2, B0464.6, B0464.9, B0491.6, B0491.t1, B0491.t2, B0495.5, B0495.9, B0511.12, B0511.16, B0511.17, B0511.19, B0523.6, B0524.6, B0546.4, B0547.34, baf-1, bag-1, bath-10, bath-25,
bath-36, bath-38, bath-39, bath-40, bath-41, bath-42, bath-5, bckd-1A, bcl-7, bcs-1, ben-1, best-13, bet-2, bir-1, bir-2, bli-6, blos-4, bmk-1, bmy-1, bop-1, bpl-1, bra-1, bra-2, brc-1, brd-1,
bre-4, bre-5, bris-1, btb-14, btb-20, btb-4, btb-7, btb-9, btbd-10, btf-1, bub-1, bub-3, bud-13, bud-31, byn-1, C01A2.1, C01A2.4, C01B10.48, C01B10.9, C01B9.7, C01C4.5, C01F6.14, C01F6.15, C01G10.10, C01G10.7,
C01G10.9, C01G12.12, C01G6.10, C01G6.3, C01G8.1, C01G8.10, C01H6.10, C02B10.3, C02B10.4, C02B10.72, C02B4.3, C02B4.8, C02B4.t1, C02B4.t2, C02B8.6, C02D4.10, C02D4.8, C02D4.t1, C02D5.2, C02D5.4, C02F12.t1, C02F4.10, C02F4.9, C02F5.10, C02F5.15,
C03A3.2, C03A3.8, C03A3.t1, C03B1.16, C03B8.3, C03C10.7, C03H5.3, C03H5.5, C03H5.6, C04A11.2, C04A11.t1, C04A2.11, C04A2.t1, C04B4.2, C04C11.8, C04E7.t1, C04F12.t1, C04F2.t1, C04G6.12, C04G6.2, C04G6.6, C05B10.18, C05B10.19, C05C10.2, C05C10.3,
C05C10.5, C05C10.7, C05D11.13, C05D2.12, C05D2.13, C05D2.16, C05D2.17, C05E11.3, C05E4.16, C05E7.t3, C05G6.t1, C05H8.3, C06A1.4, C06A1.9, C06A12.3, C06A5.3, C06A6.14, C06A6.2, C06A6.4, C06B3.6, C06B3.7, C06B8.15, C06B8.7, C06B8.t3, C06C3.5,
C06E2.11, C06E4.4, C06E4.6, C06E8.7, C06G1.11, C06G1.15, C06G1.t1, C06G1.t2, C06G1.t3, C06G1.t4, C06G4.7, C06G4.t1, C06H2.7, C06H5.8, C07A12.19, C07A9.14, C07A9.9, C07D8.6, C07E3.15, C07E3.9, C07H6.15, C07H6.17, C07H6.2, C07H6.9, C08B11.13,
C08B6.8, C08D8.3, C08D8.6, C08F1.8, C08F11.6, C08F11.7, C08F8.13, C08F8.3, C08F8.9, C08H9.16, C09B7.2, C09B9.80, C09B9.t1, C09E7.7, C09E7.8, C09E8.1, C09G5.7, C09G9.1, C09H10.11, C09H10.13, C09H10.19, C09H10.20, C09H10.5, C10C6.8, C10F3.15,
C10F3.16, C10G11.12, C10G11.6, C10G8.9, C10G8.t1, C10H11.11, C11D2.4, C11E4.8, C11E4.t1, C11G10.3, C11G10.t1, C13B4.1, C13B4.5, C13B4.t1, C13C4.12, C13G3.6, C13G3.8, C13G5.2, C13G5.3, C14A11.9, C14B1.7, C14B9.10, C14B9.14, C14B9.15, C14B9.t1,
C14B9.t2, C14C10.8, C14C11.7, C14E2.11, C14F11.14, C14F11.16, C14F11.26, C14F11.29, C14F11.30, C14F11.31, C14F11.t1, C14F5.10, C14F5.11, C15C6.3, C15C6.5, C15C6.t1, C15C7.12, C15C8.11, C15C8.4, C15C8.5, C15F1.14, C15F1.15, C15H11.11, C16A11.2, C16A11.4,
C16A11.5, C16A3.11, C16A3.14, C16A3.6, C16B8.t2, C16B8.t3, C16C10.13, C16C10.4, C16C2.7, C16C2.8, C16C2.9, C16C4.18, C16C8.t1, C16C8.t2, C16D9.10, C16D9.11, C16D9.12, C16D9.13, C16D9.14, C16D9.t2, C16D9.t3, C16H3.3, C16H3.6, C16H3.7, C16H3.t1,
C17C3.22, C17C3.23, C17D12.15, C17D12.8, C17D12.t1, C17D12.t2, C17E4.11, C17E7.12, C17E7.4, C17F4.2, C17G1.9, C17G10.14, C17H12.2, C17H12.31, C17H12.32, C17H12.35, C18A11.13, C18A11.t1, C18A11.t2, C18A3.12, C18A3.14, C18B12.4, C18B12.9, C18B2.4, C18C4.17,
C18D1.21, C18D11.3, C18D4.6, C18E9.5, C18F10.7, C18F3.9, C18H7.16, C23G10.2, C23G10.7, C24D10.4, C24D10.47, C24D10.6, C24F3.2, C24F3.7, C24G6.10, C24G6.12, C24G6.8, C24H10.2, C24H10.4, C24H11.13, C24H11.2, C24H11.t1, C24H12.14, C24H12.4, C25A1.1,
C25A1.15, C25A1.16, C25A11.10, C25A11.2, C25D7.18, C25F6.1, C25F6.10, C25F6.12, C25F6.15, C25F9.10, C25F9.6, C25G4.16, C25G4.3, C26B2.7, C26C6.12, C26C6.14, C26D10.3, C26D10.4, C26E6.13, C26E6.16, C26F1.13, C26F1.14, C26F1.3, C26G2.7, C26G2.t1,
C27A2.10, C27A2.t1, C27C12.1, C27C12.4, C27D6.14, C27D9.1, C27F2.10, C27F2.7, C27F2.9, C27H5.9, C27H6.12, C27H6.5, C28A5.1, C28A5.10, C28A5.11, C28A5.12, C28A5.2, C28A5.7, C28A5.t2, C28A5.t3, C28G1.10, C28G1.2, C28G1.7, C28G1.8, C28G1.9,
C28G1.t1, C28G1.t2, C28G1.t3, C28G1.t4, C28G1.t5, C29A12.1, C29E4.11, C29E4.12, C29E4.13, C29E4.15, C29F7.t2, C29G2.2, C29H12.2, C30B5.2, C30C11.14, C30E1.9, C30E1.t1, C30F12.2, C30F12.4, C30H6.9, C31E10.5, C31E10.6, C31H1.2, C31H1.98, C31H5.4,
C32B5.15, C32D5.11, C32D5.16, C32D5.19, C33A11.2, C33A12.3, C33A12.4, C33B4.4, C33C12.1, C33D9.8, C33G3.12, C33G3.t2, C34B4.2, C34B4.5, C34B7.1, C34C12.12, C34C12.2, C34C12.7, C34C12.8, C34D10.1, C34D4.4, C34E10.10, C34F11.16, C34F11.17, C34F6.18,
C34F6.7, C34G6.12, C34G6.13, C35B1.2, C35B1.t1, C35D10.18, C35D10.7, C35E7.4, C35E7.6, C35E7.t1, C36A4.12, C36A4.4, C36B1.11, C36B1.16, C36E6.2, C36E8.11, C36F7.26, C36F7.8, C37A2.8, C37A2.t1, C37A5.12, C37A5.7, C37C3.16, C37C3.2, C37C3.9,
C37H5.13, C37H5.15, C37H5.16, C37H5.5, C38C3.4, C38C6.9, C38C6.t1, C38D4.10, C38H2.2, C38H2.4, C39B10.7, C39E9.12, C39F7.5, C39F7.7, C40C9.6, C40C9.8, C40C9.t1, C40H1.11, C40H5.13, C40H5.t1, C41C4.11, C41C4.9, C41D11.3, C42C1.12, C42D4.13,
C42D4.17, C42D4.18, C42D8.14, C42D8.t1, C43G2.25, C43G2.26, C43G2.30, C43G2.t1, C44B12.3, C44B7.11, C44B7.15, C45B11.8, C45B11.9, C45B2.6, C45G9.11, C45G9.2, C45H4.14, C45H4.18, C46A5.6, C46C11.5, C46C2.12, C46C2.2, C46C2.8, C46E10.9, C46F11.4,
C46G7.110, C46H11.6, C47B2.2, C47D12.2, C47E12.2, C47E8.11, C47E8.4, C47E8.t1, C47G2.3, C47G2.4, C47G2.6, C48B4.11, C48B4.7, C48C5.t2, C49A1.10, C49A9.10, C49C3.15, C49C3.6, C49F5.6, C49F8.10, C49G7.10, C49H3.14, C49H3.15, C49H3.3, C50A2.3,
C50B6.3, C50E3.11, C50E3.12, C50E3.5, C50F2.2, C50F4.4, C50F4.6, C51E3.12, C51F7.3, C51F7.4, C52A10.3, C52B9.4, C52E4.14, C52E4.7, C52E4.8, C52G5.t1, C53A5.13, C53A5.18, C53B4.3, C53B7.8, C53C7.t1, C53C7.t2, C53D5.5, C53D6.6, C53H9.2,
C53H9.3, C54C6.9, C54D10.10, C54D2.14, C54E4.10, C54E4.5, C54G4.16, C54G4.7, C54H2.10, C55A6.1, C55A6.10, C55A6.12, C55B6.1, C55B7.11, C56A3.4, C56A3.5, C56C10.15, C56C10.7, C56E6.2, C56G7.4, cacn-1, cah-1, calf-1, calm-1, calu-1,
calu-2, cap-1, cap-2, capg-1, capg-2, car-1, cars-1, cars-2, cas-1, cas-2, cash-1, catp-6, cav-1, cav-2, cbd-1, cbp-1, CC8.2, ccar-1, ccch-1, ccch-3, cccp-1, ccdc-12, ccdc-47, ccf-1, cchl-1,
ccm-3, ccnk-1, ccr-4, cct-1, cct-2, cct-3, cct-4, cct-5, cct-6, cct-7, cct-8, ccz-1, CD4.11, CD4.17, CD4.8, cdc-14, cdc-25.1, cdc-25.2, cdc-25.3, cdc-37, cdc-42, cdc-48.1, cdc-48.2, cdc-6, cdc-7,
cdc-73, cdd-2, cdf-1, cdgs-1, cdh-4, cdk-1, cdk-11.1, cdk-11.2, cdk-12, cdk-2, cdk-5, cdk-7, cdk-8, cdk-9, cdkr-3, cdl-1, cdr-6, cdt-1, cdt-2, cebp-1, cebp-2, cec-10, cec-3, cec-5, cec-6,
ced-10, ced-2, ced-5, ced-7, cee-1, ceh-100, ceh-20, ceh-38, ceh-39, ceh-49, ceh-62, ceh-74, ceh-83, ceh-88, ceh-92, ceh-93, ceh-99, cel-1, cep-1, cept-2, cerk-1, cert-1, cest-5.1, cey-2, cey-3,
cey-4, cfap-36, cfim-1, cfim-2, cgh-1, chaf-1, chaf-2, chat-1, chc-1, chch-3, chd-1, chd-7, chil-24, chin-1, chk-1, chk-2, chmp-7, chn-1, chp-1, chs-1, chst-1, chtl-1, chup-1, ciao-1, ciao-2B,
cic-1, cids-1, cids-2, cin-4, cisd-3.1, cisd-3.2, cit-1.1, cit-1.2, citk-1, citk-2, ckb-4, cki-2, cku-80, clec-104, clec-115, clec-126, clec-169, clec-196, clec-53, clec-57, clec-71, clec-87, clec-88, clec-91, clh-3,
clh-5, clic-1, clip-1, clp-2, clp-4, clpf-1, clpp-1, clr-1, cls-2, cls-3, clsp-1, clu-1, cmk-1, cmt-1, cmtr-1, cmtr-2, cnb-1, cnep-1, cnk-1, cnnm-2, cnt-1, cnx-1, coa-3, coa-4, coa-5,
coa-7, cogc-2, cogc-4, cogc-6, cogc-8, coh-1, coh-3, coh-4, col-101, col-117, col-157, col-185, col-2, col-3, col-38, col-63, col-71, col-72, col-8, com-1, copa-1, copb-2, copd-1, cope-1, copg-1,
copz-1, coq-1, coq-3, coq-5, cor-1, cosa-1, cox-10, cox-11, cox-14, cox-4, cox-5A, cox-5B, cox-6A, cox-6B, cox-6C, cox-7C, cpar-1, cpb-1, cpd-1, cpf-1, cpf-2, cpg-1, cpg-2, cpg-3, cpg-4,
cpg-8, cpi-2, cpn-3, cpna-3, cpr-9, cpsf-1, cpsf-2, cpsf-4, cpt-2, cpz-1, cpz-2, cra-1, crh-1, crh-2, cri-3, crld-1, crn-1, crn-4, crn-7, crt-1, csa-1, csb-1, csc-1, csn-1, csn-2,
csn-3, csn-5, csr-1, ctc-3, ctf-4, ctf-8, ctl-3, ctnb-1, ctns-1, ctr-9, cts-1, cua-1, cuc-1, cul-2, cul-3, cul-4, cup-14, cup-15, cup-2, cup-5, cus-2, cutl-23, cwc-15, cwf-19L1, cwf-19L2,
cyb-1, cyb-2.1, cyb-2.2, cyb-3, cyc-1, cyc-2.1, cye-1, cyk-3, cyk-4, cyk-7, cyl-1, cyld-1, cyn-1, cyn-10, cyn-11, cyn-12, cyn-15, cyn-3, cyn-4, cyn-7, cyn-8, cyp-13A2, cyp-14A4, cyp-25A4, cyp-25A5,
cyp-31A1, cyp-31A2, cyp-31A3, cyp-31A5, cyp-33C2, cyp-33C4, cyp-33C5, cyp-33C6, cyp-33C7, cyp-33C8, cyp-33C9, cyp-43A1, cysl-3, czw-1, D1005.10, D1005.4, D1007.15, D1007.20, D1007.22, D1037.1, D1046.10, D1046.11, D1046.16, D1046.2, D1046.6,
D1046.t1, D1054.1, D1065.6, D1065.7, D1065.8, D1069.3, D1073.2, D1073.3, D1086.3, D2005.4, D2021.5, D2021.6, D2023.6, D2024.15, D2024.4, D2030.2, D2045.5, D2063.1, D2089.8, D2092.13, D2096.14, D2096.5, D2096.7, daao-1, dad-1,
daf-10, daf-15, daf-16, daf-18, daf-19, daf-2, daf-3, daf-31, daf-41, dagl-2, dao-5, dap-1, dars-1, daz-1, dbd-14, dbt-1, dcaf-1, dcaf-13, dcap-1, dcap-2, dcn-1, dcp-66, dcr-1, dcs-1, ddb-1,
ddo-2, ddp-1, ddx-15, ddx-17, ddx-19, ddx-23, ddx-46, denn-4, deps-1, dgtr-1, dhc-1, dhfr-1, dhhc-10, dhhc-11, dhhc-4, dhhc-7, dhhc-9, dhp-1, dhs-1, dhs-11, dhs-17, dhs-2, dhs-25, dhs-3, dhs-8,
dib-1, did-2, din-1, dip-2, dis-3, disl-2, dkc-1, dkf-2, DL2.2, dlat-1, dlat-2, dlc-1, dld-1, dli-1, dlk-1, dlst-1, dna-2, dnbp-1, dnc-1, dnc-2, dnc-3, dnc-4, dnj-1, dnj-10, dnj-11,
dnj-12, dnj-13, dnj-14, dnj-15, dnj-16, dnj-19, dnj-20, dnj-22, dnj-23, dnj-25, dnj-26, dnj-28, dnj-29, dnj-5, dnj-8, dnj-9, dnpp-1, dnsn-1, dock-11, dog-1, dohh-1, dot-1.1, dpf-3, dpf-5, dpff-1,
dph-2, dph-3, dpl-1, dpm-3, dpsm-1, dpy-22, dpy-23, dpy-26, dpy-27, dpy-30, drap-1, drh-1, drh-2, drh-3, drp-1, drr-2, dsb-1, dsb-2, dscc-1, dsh-2, duo-1, duo-2, duo-3, dus-2, dut-1,
duxl-1, dvc-1, dxbp-1, DY3.11, DY3.8, dyf-1, dyf-2, dyf-3, dyn-1, dys-1, E01A2.9, E01B7.2, E01G4.3, E01G4.7, E01H11.t1, E02C12.12, E02C12.15, E02C12.16, E02D9.1, E02H1.1, E03E2.2, E03E2.t1, E03E2.t3, E03H4.8, E03H4.9,
E04F6.6, eaf-1, ears-2, eas-1, eat-16, eat-6, ech-1.2, ech-2, ech-4, ech-5, ech-6, eco-1, ecps-1, ecps-2, ect-2, edc-4, eea-1, EEED8.14, eef-1A.1, eef-1A.2, eef-1B.1, eef-1B.2, eef-1G, eef-2, eel-1,
eelo-1, eelo-2, efhd-1, efl-1, efr-3, eftu-2, EGAP2.2, egas-1, egc-3, egg-1, egg-2, egg-3, egg-4, egg-5, egg-6, egl-21, egl-30, egl-4, egl-45, egli-1, ego-1, ego-2, egrh-2, ehbp-1, ehs-1,
eif-1, eif-1.A, eif-2A, eif-2Balpha, eif-2Bbeta, eif-2Bdelta, eif-2Bepsilon, eif-2beta, eif-2Bgamma, eif-2gamma, eif-3.B, eif-3.C, eif-3.D, eif-3.E, eif-3.G, eif-3.H, eif-3.I, eif-3.J, eif-4A3, eif-6, ekl-1, ekl-4, ekl-5, ekl-6, ekl-7,
elb-1, elf-1, elks-1, ell-1, elli-1, elmd-1, elof-1, elpc-1, elpc-2, elpc-4, emb-1, emb-27, emb-4, emb-5, emc-1, emc-2, emc-6, emr-1, enee-1, enol-1, enpl-1, enri-1, ent-5, ent-6, enu-3.1,
enu-3.2, enu-3.3, enu-3.6, eor-1, eor-2, epc-1, epg-4, epg-5, epg-6, epg-7, epg-8, epn-1, ept-1, era-1, erd-2.2, erfa-1, erfa-3, ergi-3, erh-1, eri-12, eri-3, eri-5, eri-6, eri-7, erm-1,
ero-1, erp-44.1, ess-2, esyt-2, ethe-1, ets-6, evl-14, evl-18, exc-5, exo-3, exoc-7, exoc-8, exos-1, exos-2, exos-3, exos-4.1, exos-7, exos-8, exos-9, F01D4.5, F01D5.12, F01D5.14, F01G10.10, F01G12.15, F01G12.t1,
F01G4.4, F01G4.6, F02C12.3, F02D10.11, F02D10.12, F02D10.14, F02D10.15, F02D10.t2, F02D10.t3, F02E11.t1, F02E9.1, F02E9.3, F02E9.5, F02E9.7, F02H6.2, F02H6.3, F02H6.4, F02H6.72, F02H6.t1, F07A11.15, F07A11.9, F07C3.14, F07C6.4, F07E5.5, F07F6.2,
F07F6.7, F07F6.8, F07H5.3, F07H5.5, F08B4.3, F08B6.1, F08B6.6, F08D12.12, F08F3.6, F08F3.8, F08F8.10, F08G12.3, F08G2.10, F08G2.13, F08G2.14, F08G2.15, F08G2.16, F08G2.4, F08G2.5, F08G5.18, F08G5.3, F08G5.t1, F08G5.t2, F08G5.t3, F08H9.11,
F08H9.2, F09A5.11, F09B9.7, F09B9.t1, F09B9.t2, F09C8.2, F09E10.10, F09E10.14, F09E5.10, F09E5.11, F09E5.18, F09E5.22, F09E5.3, F09E5.8, F09E5.9, F09F7.6, F09G2.1, F09G2.14, F09G2.2, F09G8.7, F10A3.17, F10C1.16, F10C1.17, F10C1.18, F10C1.t1,
F10C1.t2, F10D7.5, F10E7.12, F10E7.5, F10E9.11, F10E9.3, F10E9.4, F10E9.5, F10E9.7, F10G7.10, F10G7.5, F10G7.9, F11A1.t2, F11A10.5, F11A10.6, F11A10.9, F11A6.15, F11A6.3, F11C1.1, F11C1.7, F11C3.1, F11H8.6, F11H8.t1, F12A10.8, F12A10.9,
F12D9.5, F12D9.7, F12D9.t2, F12D9.t3, F12D9.t4, F12E12.1, F12E12.2, F12E12.3, F12E12.6, F12F6.11, F12F6.13, F12F6.14, F12F6.17, F12F6.8, F13A7.11, F13A7.12, F13A7.14, F13B12.1, F13C5.2, F13D12.10, F13D12.11, F13D12.5, F13G11.145, F13G3.10, F13G3.6,
F13G3.7, F13H10.11, F13H10.6, F13H10.8, F13H8.13, F13H8.14, F13H8.2, F13H8.8, F14B4.4, F14B4.t1, F14B4.t2, F14B6.t2, F14B8.t1, F14D7.2, F14D7.9, F14E5.2, F14F7.6, F14F7.t1, F14H3.4, F14H3.5, F14H3.6, F14H8.8, F15A4.2, F15B9.10, F15B9.14,
F15B9.t1, F15D3.t1, F15G9.8, F15G9.t1, F15G9.t2, F16A11.13, F16A11.7, F16B12.6, F16B4.6, F17A9.4, F17C11.20, F17C11.24, F17C11.4, F17C8.10, F17E5.2, F17H10.1, F17H10.8, F17H10.t1, F18A1.7, F18A11.3, F18A11.6, F18C5.13, F18C5.14, F18C5.t1, F18G5.t1,
F18G5.t2, F19B10.1, F19B10.10, F19B10.13, F19B2.12, F19B6.1, F19C6.11, F19C6.2, F19F10.11, F19H6.5, F19H6.t1, F19H8.6, F19H8.t1, F20D1.3, F20D12.10, F20D12.12, F20G2.7, F20H11.4, F21A3.10, F21A3.t2, F21C10.10, F21C10.3, F21C3.t1, F21D5.4, F21D5.7,
F21F12.2, F22B3.12, F22B3.15, F22B3.16, F22B3.19, F22B5.6, F22B7.15, F22B7.16, F22B7.t1, F22B7.t2, F22B7.t3, F22B7.t5, F22D3.4, F22D3.7, F22D6.14, F22D6.8, F22D6.9, F22E12.10, F22E12.9, F22E5.13, F22E5.17, F22E5.21, F22E5.6, F22E5.9, F22F1.10,
F22F1.5, F22F1.6, F22F1.9, F22F1.t1, F22F1.t5, F22F1.t6, F22F7.2, F22F7.7, F22F7.8, F22G12.4, F22G12.t1, F22H10.5, F23A7.t1, F23C8.14, F23D12.2, F23D12.9, F23F1.5, F23H11.4, F23H11.5, F25B4.4, F25B4.7, F25B5.3, F25B5.6, F25D1.11, F25D1.5,
F25D1.7, F25D7.10, F25D7.11, F25D7.9, F25E5.1, F25E5.8, F25F2.1, F25F6.4, F25F6.t1, F25F6.t2, F25G6.9, F25H2.12, F25H2.14, F25H2.15, F25H2.16, F25H2.4, F25H5.9, F25H8.2, F25H9.2, F25H9.7, F26A1.1, F26A3.4, F26D11.12, F26D11.13, F26D11.16
